autosomal dominant nonsyndromic deafness 4B
Mus musculus, Alliance of Genome Resources disease annotations

An autosomal dominant nonsyndromic deafness that has material basis in mutation in the CEACAM16 gene on chromosome 19q13.

Identifier: DOID:0110574
Synonyms: autosomal dominant deafness 4B; autosomal dominant nonsyndromic hearing loss 4B; DFNA4B
Parent terms: is a autosomal dominant nonsyndromic deafness
Evidence codes: IEA electronic annotation

Associated genes (1):
- Ceacam16 (CEA cell adhesion molecule 16): implicated via orthology, IEA based on CEACAM16 (Hsa)
